# Chaperone: cyclophilin

Organism: Caenorhabditis elegans
Source: WormCat

Genes (28):
cyn-1 cyn-10 cyn-11 cyn-12 cyn-13 cyn-15 cyn-16 cyn-17 cyn-2 cyn-3 cyn-4 cyn-5 cyn-6 cyn-7 cyn-8 cyn-9 fkb-1 fkb-2 fkb-3 fkb-4 fkb-5 fkb-6 fkb-7 fkb-8 sig-7
T22F3.12 Y17G9B.4 ZC250.5
